atrioventricular valve morphogenesis (GO:0003181)
Danio rerio, FishEnrichr library GO Biological Process 2018

Set type: genes annotated to a Gene Ontology biological process

Genes (12):
- klf2a (KLF transcription factor 2a)
- fn1b (fibronectin 1b)
- cemip2 (cell migration inducing hyaluronidase 2)
- tmsb4x (thymosin beta 4 X-linked)
- rad21a (RAD21 cohesin complex component a)
- has2 (hyaluronan synthase 2)
- ugdh (UDP-glucose 6-dehydrogenase)
- pdlim7 (PDZ and LIM domain 7)
- jupa (junction plakoglobin a)
- gata2a (GATA binding protein 2a)
- krit1 (KRIT1 ankyrin repeat containing)
- tbx5a (T-box transcription factor 5a)
